Organism: Homo sapiens
Source: CellMarker 2.0
Tissue: Breast
Condition: Breast Cancer

Marker genes (6):
- ESR1 (estrogen receptor 1): experiment (PMID 33727227, 35241110)
- PGR (progesterone receptor): experiment (PMID 35241110)
- FOXA1 (forkhead box A1): experiment (PMID 33727227, 35241110)
- ANKRD30A (ankyrin repeat domain 30A): experiment (PMID 33727227)
- AFF6: experiment (PMID 35241110)
- AGR2 (anterior gradient 2, protein disulphide isomerase family member): experiment (PMID 33727227)

Cell type: Mature luminal cell, Breast, Breast Cancer
Cell Ontology: CL:0002326
Papers: Single-Cell RNA Sequencing Reveals the Cellular Origin and Evolution of Breast Cancer in BRCA1 Mutation Carriers. Cancer research 2021 (PMID 33727227) | Single-cell and spatially resolved analysis uncovers cell heterogeneity of breast cancer. Journal of hematology & oncology 2022 (PMID 35241110)
